microRNA set: protein tag (GO:0031386)
Species: Homo sapiens
Database: miEAA, GO Annotations indirect mature

microRNAs (365):
hsa-let-7a-2-3p, hsa-let-7a-5p, hsa-let-7b-5p, hsa-let-7c-5p, hsa-let-7d-5p, hsa-let-7e-3p, hsa-let-7e-5p, hsa-let-7f-5p, hsa-let-7g-3p, hsa-let-7g-5p, hsa-let-7i-5p, hsa-miR-1-3p, hsa-miR-100-5p, hsa-miR-106a-3p, hsa-miR-106a-5p, hsa-miR-106b-5p, hsa-miR-1180-3p, hsa-miR-1185-5p, hsa-miR-1203, hsa-miR-1207-3p, hsa-miR-1207-5p, hsa-miR-122-5p, hsa-miR-1227-5p, hsa-miR-1228-3p, hsa-miR-1244,
hsa-miR-1249-5p, hsa-miR-1253, hsa-miR-1255a, hsa-miR-1255b-5p, hsa-miR-125a-3p, hsa-miR-1265, hsa-miR-1275, hsa-miR-1276, hsa-miR-1277-5p, hsa-miR-1285-3p, hsa-miR-1287-5p, hsa-miR-129-5p, hsa-miR-1296-3p, hsa-miR-1303, hsa-miR-1304-5p, hsa-miR-130a-3p, hsa-miR-130b-3p, hsa-miR-1321, hsa-miR-1324, hsa-miR-133a-5p, hsa-miR-1343-5p, hsa-miR-146a-5p, hsa-miR-1470, hsa-miR-148b-5p, hsa-miR-149-3p,
hsa-miR-17-5p, hsa-miR-181b-5p, hsa-miR-185-5p, hsa-miR-186-5p, hsa-miR-188-5p, hsa-miR-18a-3p, hsa-miR-18a-5p, hsa-miR-190a-3p, hsa-miR-194-3p, hsa-miR-202-3p, hsa-miR-203a-3p, hsa-miR-205-3p, hsa-miR-2054, hsa-miR-208a-5p, hsa-miR-208b-5p, hsa-miR-20a-5p, hsa-miR-20b-5p, hsa-miR-211-3p, hsa-miR-221-3p, hsa-miR-2392, hsa-miR-23b-3p, hsa-miR-24-3p, hsa-miR-2467-3p, hsa-miR-2467-5p, hsa-miR-2681-5p,
hsa-miR-26a-5p, hsa-miR-26b-5p, hsa-miR-296-3p, hsa-miR-301a-3p, hsa-miR-301b-3p, hsa-miR-302b-5p, hsa-miR-302d-5p, hsa-miR-3065-3p, hsa-miR-3074-3p, hsa-miR-30a-3p, hsa-miR-30a-5p, hsa-miR-30b-5p, hsa-miR-30c-1-3p, hsa-miR-30c-2-3p, hsa-miR-30c-5p, hsa-miR-30d-3p, hsa-miR-30e-3p, hsa-miR-3125, hsa-miR-3150a-3p, hsa-miR-3151-5p, hsa-miR-3153, hsa-miR-3154, hsa-miR-3162-3p, hsa-miR-3165, hsa-miR-3175,
hsa-miR-3179, hsa-miR-3180-5p, hsa-miR-3184-5p, hsa-miR-3187-5p, hsa-miR-3188, hsa-miR-3190-5p, hsa-miR-32-3p, hsa-miR-3202, hsa-miR-320a-3p, hsa-miR-320b, hsa-miR-324-3p, hsa-miR-324-5p, hsa-miR-330-3p, hsa-miR-34a-3p, hsa-miR-3605-5p, hsa-miR-3606-3p, hsa-miR-3617-3p, hsa-miR-3622a-3p, hsa-miR-3622b-3p, hsa-miR-365a-3p, hsa-miR-365b-3p, hsa-miR-3661, hsa-miR-3666, hsa-miR-3675-3p, hsa-miR-3678-3p,
hsa-miR-3679-5p, hsa-miR-3688-3p, hsa-miR-370-5p, hsa-miR-3714, hsa-miR-377-5p, hsa-miR-378a-3p, hsa-miR-380-3p, hsa-miR-382-5p, hsa-miR-383-3p, hsa-miR-3916, hsa-miR-3929, hsa-miR-3934-5p, hsa-miR-3975, hsa-miR-3977, hsa-miR-423-5p, hsa-miR-4251, hsa-miR-4254, hsa-miR-4259, hsa-miR-4260, hsa-miR-4263, hsa-miR-4276, hsa-miR-4284, hsa-miR-4295, hsa-miR-4304, hsa-miR-431-3p,
hsa-miR-4311, hsa-miR-4320, hsa-miR-4328, hsa-miR-4424, hsa-miR-4434, hsa-miR-4447, hsa-miR-4450, hsa-miR-4458, hsa-miR-4469, hsa-miR-4472, hsa-miR-4474-5p, hsa-miR-4478, hsa-miR-4481, hsa-miR-4486, hsa-miR-4500, hsa-miR-450a-1-3p, hsa-miR-4510, hsa-miR-4516, hsa-miR-4521, hsa-miR-4524b-3p, hsa-miR-4525, hsa-miR-4534, hsa-miR-454-3p, hsa-miR-455-3p, hsa-miR-4649-3p,
hsa-miR-4649-5p, hsa-miR-4664-3p, hsa-miR-4665-5p, hsa-miR-4667-3p, hsa-miR-4671-3p, hsa-miR-4677-3p, hsa-miR-4679, hsa-miR-4688, hsa-miR-4700-5p, hsa-miR-4701-5p, hsa-miR-4713-5p, hsa-miR-4716-3p, hsa-miR-4718, hsa-miR-4722-5p, hsa-miR-4723-5p, hsa-miR-4724-5p, hsa-miR-4728-5p, hsa-miR-4735-5p, hsa-miR-4736, hsa-miR-4738-3p, hsa-miR-4739, hsa-miR-4745-5p, hsa-miR-4747-5p, hsa-miR-4756-3p, hsa-miR-4756-5p,
hsa-miR-4763-3p, hsa-miR-4764-5p, hsa-miR-4768-3p, hsa-miR-4779, hsa-miR-4781-5p, hsa-miR-4793-3p, hsa-miR-4797-5p, hsa-miR-4799-5p, hsa-miR-484, hsa-miR-485-5p, hsa-miR-486-3p, hsa-miR-488-3p, hsa-miR-491-5p, hsa-miR-495-5p, hsa-miR-5010-5p, hsa-miR-5011-5p, hsa-miR-504-3p, hsa-miR-508-5p, hsa-miR-5090, hsa-miR-5093, hsa-miR-510-3p, hsa-miR-513a-3p, hsa-miR-513c-3p, hsa-miR-5187-5p, hsa-miR-5189-5p,
hsa-miR-5196-5p, hsa-miR-519a-3p, hsa-miR-519b-3p, hsa-miR-519c-3p, hsa-miR-519d-3p, hsa-miR-520a-5p, hsa-miR-525-5p, hsa-miR-526b-3p, hsa-miR-550a-3p, hsa-miR-550b-3p, hsa-miR-552-3p, hsa-miR-5584-5p, hsa-miR-5585-3p, hsa-miR-5681a, hsa-miR-5690, hsa-miR-5693, hsa-miR-5698, hsa-miR-5700, hsa-miR-5703, hsa-miR-576-5p, hsa-miR-578, hsa-miR-580-3p, hsa-miR-583, hsa-miR-588, hsa-miR-603,
hsa-miR-605-3p, hsa-miR-6072, hsa-miR-6076, hsa-miR-6086, hsa-miR-612, hsa-miR-6127, hsa-miR-6129, hsa-miR-6130, hsa-miR-6133, hsa-miR-615-3p, hsa-miR-617, hsa-miR-619-3p, hsa-miR-624-5p, hsa-miR-625-5p, hsa-miR-629-3p, hsa-miR-631, hsa-miR-643, hsa-miR-6499-3p, hsa-miR-651-3p, hsa-miR-6512-3p, hsa-miR-6514-5p, hsa-miR-6516-5p, hsa-miR-653-3p, hsa-miR-653-5p, hsa-miR-654-3p,
hsa-miR-661, hsa-miR-665, hsa-miR-6716-5p, hsa-miR-6720-5p, hsa-miR-6721-5p, hsa-miR-6729-5p, hsa-miR-6730-5p, hsa-miR-6731-5p, hsa-miR-6733-5p, hsa-miR-6739-5p, hsa-miR-6742-5p, hsa-miR-6743-5p, hsa-miR-6756-5p, hsa-miR-6757-3p, hsa-miR-6763-5p, hsa-miR-6765-3p, hsa-miR-6765-5p, hsa-miR-6766-5p, hsa-miR-6770-5p, hsa-miR-6775-5p, hsa-miR-6782-5p, hsa-miR-6785-5p, hsa-miR-6787-3p, hsa-miR-6788-5p, hsa-miR-6794-5p,
hsa-miR-6795-3p, hsa-miR-6795-5p, hsa-miR-6796-5p, hsa-miR-6797-3p, hsa-miR-6797-5p, hsa-miR-6804-5p, hsa-miR-6807-5p, hsa-miR-6825-5p, hsa-miR-6826-3p, hsa-miR-6835-3p, hsa-miR-6843-3p, hsa-miR-6848-3p, hsa-miR-6849-3p, hsa-miR-6857-5p, hsa-miR-6859-5p, hsa-miR-6860, hsa-miR-6866-3p, hsa-miR-6867-3p, hsa-miR-6868-5p, hsa-miR-6870-3p, hsa-miR-6870-5p, hsa-miR-6871-5p, hsa-miR-6873-5p, hsa-miR-6878-5p, hsa-miR-6880-5p,
hsa-miR-6883-5p, hsa-miR-6884-3p, hsa-miR-6884-5p, hsa-miR-6885-3p, hsa-miR-6887-3p, hsa-miR-6887-5p, hsa-miR-6891-3p, hsa-miR-7106-5p, hsa-miR-7109-3p, hsa-miR-7111-5p, hsa-miR-7150, hsa-miR-7160-5p, hsa-miR-744-5p, hsa-miR-7515, hsa-miR-760, hsa-miR-764, hsa-miR-765, hsa-miR-766-3p, hsa-miR-769-3p, hsa-miR-7703, hsa-miR-7845-5p, hsa-miR-7847-3p, hsa-miR-7977, hsa-miR-8068, hsa-miR-8071,
hsa-miR-8076, hsa-miR-8082, hsa-miR-8085, hsa-miR-873-5p, hsa-miR-877-3p, hsa-miR-877-5p, hsa-miR-9-5p, hsa-miR-92a-1-5p, hsa-miR-92a-2-5p, hsa-miR-93-5p, hsa-miR-939-3p, hsa-miR-939-5p, hsa-miR-9500, hsa-miR-98-5p, hsa-miR-99a-5p
